# regulation of phosphatidylcholine biosynthetic process

Organism: Mus musculus
Source: Gene Ontology annotations
Aspect: biological process
Evidence codes: IGI genetic interaction

Any process that modulates the frequency, rate or extent of phosphatidylcholine biosynthetic process.

Genes annotated directly (1):
- Fabp3 (fatty acid binding protein 3, muscle and heart): acts upstream of or within, IGI with Fabp5 PMID:15164767

Further genes annotated to more specific terms (4):
- Capn2 (calpain 2)
- Rab38 (RAB38, member RAS oncogene family)
- Lpcat1 (lysophosphatidylcholine acyltransferase 1)
- Acsl3 (acyl-CoA synthetase long-chain family member 3)

Identifier: GO:2001245
Synonyms: regulation of phosphatidylcholine anabolism; regulation of phosphatidylcholine biosynthesis; regulation of phosphatidylcholine formation; regulation of phosphatidylcholine synthesis
Parent terms: is a regulation of phospholipid biosynthetic process; is a regulation of phosphatidylcholine metabolic process
Regulates: regulates phosphatidylcholine biosynthetic process
Child terms with annotated genes: negative regulation of phosphatidylcholine biosynthetic process (1); positive regulation of phosphatidylcholine biosynthetic process (3)
